FAF2
Homo sapiens, miEAA, miRTarBase mature

microRNAs (9):
hsa-miR-149-5p, hsa-miR-519d-3p, hsa-miR-93-5p, hsa-miR-17-5p, hsa-miR-193b-3p, hsa-miR-20b-5p, hsa-miR-20a-5p, hsa-miR-106b-5p, hsa-miR-30a-5p
